microRNA set: GO0005021 vascular endothelial growth factor activated receptor activity
Species: Homo sapiens
Database: miEAA, miRWalk GO mature

microRNAs (20):
- hsa-miR-424-5p
- hsa-miR-200b-3p
- hsa-miR-181a-5p
- hsa-miR-150-5p
- hsa-miR-100-5p
- hsa-miR-16-5p
- hsa-let-7b-5p
- hsa-miR-124-3p
- hsa-miR-224-5p
- hsa-miR-155-5p
- hsa-miR-34a-5p
- hsa-miR-140-5p
- hsa-miR-10b-5p
- hsa-miR-331-3p
- hsa-miR-186-5p
- hsa-miR-1-3p
- hsa-miR-26b-5p
- hsa-miR-19b-1-5p
- hsa-miR-200c-3p
- hsa-miR-335-5p
